# polyamine oxidase activity

Organism: Danio rerio
Source: Gene Ontology annotations
Aspect: molecular function
Evidence codes: IBA biological aspect of ancestor

Catalysis of the oxidative degradation or interconversion of polyamines.

Genes annotated directly: enables, IBA (4):
paox, paox1, smox, zgc:66484

Identifier: GO:0046592
Parent terms: is a oxidoreductase activity, acting on the CH-NH group of donors, oxygen as acceptor
Child terms with annotated genes: N(1)-acetylpolyamine oxidase activity (2)
